negative regulation of maintenance of mitotic sister chromatid cohesion, telomeric (GO:1904908)
Homo sapiens, miEAA, GO Annotations indirect mature

microRNAs (22):
- hsa-miR-1183
- hsa-miR-1277-5p
- hsa-miR-129-5p
- hsa-miR-142-3p
- hsa-miR-17-5p
- hsa-miR-19a-3p
- hsa-miR-19b-3p
- hsa-miR-200a-3p
- hsa-miR-200c-3p
- hsa-miR-21-5p
- hsa-miR-26b-5p
- hsa-miR-30a-5p
- hsa-miR-320e
- hsa-miR-324-3p
- hsa-miR-324-5p
- hsa-miR-331-3p
- hsa-miR-342-5p
- hsa-miR-4693-5p
- hsa-miR-615-3p
- hsa-miR-6505-5p
- hsa-miR-744-5p
- hsa-miR-7850-5p
